Organism: Homo sapiens
Source: miEAA, GO Annotations indirect mature

microRNAs (1):
hsa-miR-335-5p

microRNA set: sucrose biosynthetic process (GO:0005986)
